Pathway: altered vascular endothelial growth factor signaling pathway
Species: Rattus norvegicus
Database: Rat Genome Database Pathway Ontology annotations
Description: A VEGF mediated pathway that deviates from what its normal course should be. Aberrant VEGF mediated pathways have been implicated in a number of human cancers. Upregulation of VEGF expression is associated with cancer and tumor growth.
Identifier: PW:0000350
Parent terms: is a vascular endothelial growth factor signaling pathway; is a altered growth factor signaling pathway; is a altered cardiovascular system homeostasis pathway
Child terms with annotated genes: altered vascular endothelial growth factor signaling pathway involving the main players (3); altered vascular endothelial growth factor signaling pathway involving proteins affecting its expression (2)
Evidence codes: ISS sequence or structural similarity

Genes annotated directly (1):
- Flt4 (Fms related receptor tyrosine kinase 4): ISS PMID:15563310

Further genes annotated to more specific terms (2):
- Kdr (kinase insert domain receptor)
- Vegfa (vascular endothelial growth factor A)
